Organism: Homo sapiens
Source: Probes & Drugs

Targets (6):
- FTL (ferritin light chain): biochemical pActivity 4.25
- KMT2A (lysine methyltransferase 2A): biochemical pActivity 4.6
- RORC (RAR related orphan receptor C): biochemical pActivity 5.4
- NPSR1 (neuropeptide S receptor 1): biochemical pActivity 4.9
- MEN1 (menin 1): biochemical pActivity 4.6
- ALOX12 (arachidonate 12-lipoxygenase, 12S type): biochemical pActivity 4.45

Compound: Mdivi-1
